# IL21-related infantile inflammatory bowel disease

Organism: Homo sapiens
Source: GenCC gene-disease validity submissions

Genes (1):
- IL21 (interleukin 21): limited (autosomal recessive, ClinGen) PMID:18395085 PMID:19721453; limited (unknown, Labcorp Genetics (formerly Invitae)) PMID:24746753; supportive (autosomal recessive, Orphanet) PMID:19890111 PMID:24746753; limited (autosomal recessive, PanelApp Australia) PMID:24746753

Identifier: MONDO:0014338
